Curated Gene Ontology annotations of one organism
Evidence codes: ISS sequence or structural similarity

mitochondrial inner membrane (cellular component, GO:0005743)
- MT-CYB (Cytochrome b): located in, ISS

Organism: Myotis ruber
